Organism: Homo sapiens
Source: Harmonizome dataset PID Pathways
Set type: pathway
Association: protein-pathway associations from curated pathways
Measurement: association by literature curation

Genes (34):
AKT1, BCL2, BCL2L1, E2F1, EIF3A, FOXO3, GAB2, GRB2, HSP90AA1, IL2, IL2RA, IL2RB, IL2RG, JAK1, JAK3, LCK, MTOR, MYB, MYC, NFKB1, PIK3CA, PIK3R1, PRKCZ, PTPN11, RAC1,
RELA, RPS6, RPS6KB1, SGMS1, SHC1, SMPD1, SOS1, TERT, UGCG

Gene set: IL2 signaling events mediated by PI3K
Link: http://public.ndexbio.org/#/network/8bbf39aa-6193-11e5-8ac5-06603eb7f303
